Autism-epilepsy syndrome due to branched chain ketoacid dehydrogenase kinase deficiency
Homo sapiens, Orphanet rare diseases and associated genes

A rare disorder of branched-chain amino acid metabolism characterized by childhood-onset epilepsy, autism and intellectual disability with reduced levels of plasma branched chain aminoacids.

Identifier: ORPHA:308410
Parent terms: is a Disorder of branched-chain amino acid metabolism; is a Neurometabolic disease; is a Amino acid or protein metabolism disease with epilepsy

Associated genes (1):
- BCKDK (branched chain keto acid dehydrogenase kinase): disease-causing germline mutation(s) (loss of function), PMID:22956686
